Organism: Homo sapiens
Source: Enrichr library DisGeNET
Set type: genes associated with a disease
Resource: https://www.disgenet.org

Genes (10):
NFE2L2, CAT, CDKN2B-AS1, GSTM1, BRCA1, DDX11, H2AX, CD40LG, IL4, MYC

Set: Chromosome Breaks
